# PC14

Organism: Homo sapiens
Source: Harmonizome dataset CCLE Cell Line Gene Mutation Profiles
Set type: cell line
Association: gene-cell line associations by mutation of gene in cell line
Measurement: gene mutation by hybrid capture sequencing

Genes (73):
PIK3C2A, PLD1, CRYBG1, PTCH2, CLTCL1, MAPKAPK5, CSF3R, ATP10A, ALPK1, PRKDC, ASPH, LRRC7, ADAM29, NCOA3, CEP43, PCDH15, MYH1, STK31, FANCM, MLLT6, VEGFC, TRPM6, CERT1, ADAM28, CXCL12,
TNK2, PDE4DIP, STK25, AURKC, MYLK, FN1, CACNB2, SCRIB, ILK, EPHA5, GUCY2C, SULF1, MAP3K14, PRKCD, DSTYK, BLM, MAML3, TP53, PRKCA, MCF2, ETV1, PAX3, HNF1A, ITGB8, FOXP1,
RBPJ, DGKB, EGFR, DACH1, SEMA3B, NR1H2, EPHA6, PDGFRA, FLI1, NOTCH4, NUP214, PIK3C2G, RECQL4, NCAM1, TRIM33, ADGRG4, HSP90B1, MAST4, GRIA3, EXT2, MCL1, CTNNB1, NPR1
